Organism: Gallus gallus
Source: Gene Ontology annotations
Aspect: molecular function
Evidence codes: IEA electronic annotation

Genes annotated directly (2):
- OTOGL (otogelin-like): enables, IEA
- OTOG (otogelin): enables, IEA

GO term: alpha-L-arabinofuranosidase activity
Catalysis of the hydrolysis of terminal non-reducing alpha-L-arabinofuranoside residues in alpha-L-arabinosides.
Identifier: GO:0046556
Synonyms: polysaccharide alpha-L-arabinofuranosidase activity
Parent terms: is a hydrolase activity, hydrolyzing O-glycosyl compounds
